# EN2 (engrailed homeobox 2)

Organism: Homo sapiens
Source: ChEA3 tissue library, circulatory
Content: genes co-expressed with the factor in samples of this tissue

Co-expressed genes (300):
ABCB11 SAMHD1 EPSTI1 TEKT1 MC5R SNAPC1 SP110 HSF5 GJB4 SRMS PRM3 TRIM14 RP11-460E7.8 ETV7 RSAD2 FBXO39 CMPK2 ATP2B3 SLC8A2 NHLH1 IFIT3 IFIH1 ERN1 NXF5 EPHA8
ACR SMTNL1 DTX3L FAM194C RP11-113K21.3 NLRP9 USP18 CEACAM20 OASL RTP4 RIGI GAL3ST1 HERC6 HERC5 MX2 RRH MX1 TRPM1 DASS-161H22.6 USP36 UNC5CL RP1-102E24.6 MIA-RAB4B HELZ2 IFIT1
BATF2 SMIM23 PARP9 OR2K2 ISG15 SLC6A13 IGSF9 IFIT5 IFIT2 SLC15A3 AFF3 OAS2 TECTA FUT7 HSD3B2 DDX60L OAS3 OR7E115P IFI6 OLIG2 CDC42EP1 OAS1 SQSTM1 GPR142 DCLRE1CP1
HSD17B3 TAP2 TAP1 IFITM1 VWA3A SCN4A KIR2DL4 LY6G6C SHFL GNAT1 NLGN3 ZRSR2P1 SP140L SAMD9 RPS20P23 PNPT1 NPBWR1 SH2D4B AC009961.5 IFNA20P DDX60 LRIT3 ZNF385A RP4-641G12.3 N4BP1
IRF7 CYP1A1 CFAP65 DHX58 TTBK1 PALM2AKAP2 GABRR2 GJB5 RP11-476C8.2 LLNLR-304A6.2 STX1A MAJIN SP100 MPL CCNB3 PLCH2 GDF15 AC013439.4 PML ATXN1L OR10J3 CD274 PLSCR1 ACSM4 TTLL6
TSPO2 NEURL3 RP11-844G16.1 BCAN CRP GABRA3 PRSS3P4 AOC2 GRIK4 HLA-DOB WDR87 PARP10 FBRS PRDM10 SP6 ADAR ARL14 GRM2 CTRB2 FAM9A SRRM4 TRIM25 C16orf96 ZNF697 BNIP5
RP5-1055C14.6 UBE2L6 CD19 TMCO5B RP11-1319K7.1 RP11-195E2.2 ZCCHC2 C9orf152 IFI16 RP11-578F21.4 RIPOR1 PRSS51 RP11-404K5.2 ADGRF2P EPHA2 LINGO3 PATL1 GOLGA6L2 SBK1 MUC7 HLA-F SLC25A28 AC114783.1 HGFAC GOLGA2P9
CTRB1 SSTR3 AC079248.1 IGHD KRT26 GPC2 SLC12A7 ZNFX1 TARM1 CH17-224D4.1 PIPSL POU2AF1 CYP21A1P ATP6V1G2-DDX39B RP11-466G12.3 GABRA2 RP11-368M16.7 GABRA1 BTBD19 HLA-V RP11-321E2.2 ZNF585B IGHJ6 RP11-814E24.1 USP17L9P
MROH7 SALL4P2 DMRTC1 HMGB3P20 RNF114 BORCS8 DMRTC1B SLC5A11 DENND4B PPIAL4G TOX3 CT476828.20 BRPF3 SPRR3 PDX1 AL121578.7 KCNJ6 TNFRSF13B IL4I1 TRIM71 AC016831.6 SPATA31E2P DUX4L25 IGKV6-21 RBM47
IGKV2D-24 RP11-848G14.2 OR4A6P RP11-361M4.1 ARRDC5 IGLV6-57 ADAP1 AC067945.3 GPATCH1 RP5-945F2.1 RP11-93H10.1 CRNN RP11-432M8.5 IGKJ5 CCER1 OR5BR1P PNPT1P2 IGKV1-33 AC004019.10 CTD-3187F8.6 VN1R53P PPP1R26P3 PDP2 AMH TDRD7
RP11-249L12.1 FGA CDV3 IGHV3-25 OR2H1 OR2W1 POU5F1P7 RP11-468N14.11 TRBV5-7 NUPR1 TRIM22 GHC-1077H7.2 CH17-212P11.5 CLDN6 RP13-347D8.7 AC245015.1 FAM90A10 NOS2P4 CYP4F9P HAUS8P1 OR11J2P RP1-197J16.2 RP11-529A4.16 RP13-24G8.2 SYF2P1
VN1R104P SURF6 TRBV7-4 RP11-108F13.2 RP1-292L20.2 GTPBP1 MATN1 REG3A RP11-170L3.6 SAGE2P FAM30C XKR7 TNRC18P3 PASD1 OVGP1 IL15RA RP11-462B18.3 MAGEB18 OR6C65 REXO1L2P DCANP1 C12orf42 CXCL10 GPRC5A CR2
